microRNA set: trachea development (GO:0060438)
Species: Mus musculus
Database: miEAA, GO Annotations indirect mature

microRNAs (13):
- mmu-miR-106b-5p
- mmu-miR-126a-5p
- mmu-miR-17-5p
- mmu-miR-1912-3p
- mmu-miR-20a-5p
- mmu-miR-210-3p
- mmu-miR-344d-3p
- mmu-miR-344e-3p
- mmu-miR-410-3p
- mmu-miR-425-5p
- mmu-miR-669a-3-3p
- mmu-miR-669a-3p
- mmu-miR-669o-3p
